Relations of Homo sapiens PPP1R9A in curated interaction databases, through Pathway Commons

PPP1R9A interacts with AATK (IntAct/BioGRID) [PMID 35384245]; ACTB (BioGRID) [PMID 34079125]; ACTG1 (HPRD) [PMID 9362513]; AFDN (BioGRID) [PMID 34079125]; AHNAK (BioGRID) [PMID 33961781]; ANAPC15 (IntAct/BioGRID) [PMID 26496610]; ANKRD28 (IntAct/BioGRID) [PMID 24255178]; ANLN (BioGRID) [PMID 31586073]; ARMC10 (BioGRID) [PMID 33961781]; ATF6B (IntAct/BioGRID) [PMID 28514442, 33961781]; BCL2L12 (IntAct/BioGRID) [PMID 26186194, 28514442]; C3orf36 (BioGRID) [PMID 33961781]; CALD1 (BioGRID) [PMID 35271311]; CALM1 (BioGRID) [PMID 35271311]; CALM2 (BioGRID) [PMID 35271311]; CALM3 (BioGRID) [PMID 35271311]; CAPZA2 (IntAct/BioGRID) [PMID 26186194, 28514442, 33961781]; CAPZB (BioGRID) [PMID 33961781, 35271311]; CASQ2 (IntAct/BioGRID) [PMID 26186194, 28514442, 33961781]; CAV1 (BioGRID) [PMID 34079125]; CCDC8 (BioGRID) [PMID 24711643]; CDC42 (BioGRID) [PMID 31871319]; CEP63 (IntAct) [PMID 35709258]; CFTR (IntAct) [PMID 36012204]; CGN (IntAct/BioGRID) [PMID 28514442, 33961781].
PPP1R9A interacts with CHMP4B (BioGRID) [PMID 31586073]; CHMP4C (BioGRID) [PMID 31586073]; CRCP (BioGRID) [PMID 33961781]; CRYGD (BioGRID) [PMID 33961781]; CSNK1A1L (BioGRID) [PMID 33961781]; CTBP1 (IntAct) [PMID 31041561]; CTDSPL (IntAct/BioGRID) [PMID 27880917]; CTTN (BioGRID) [PMID 35271311]; CXADR (BioGRID) [PMID 34079125]; DBN1 (IntAct/BioGRID) [PMID 26496610]; DCLK1 (IntAct/BioGRID) [PMID 32707033]; DCLK2 (IntAct/BioGRID) [PMID 32707033]; DHRS2 (HPRD) [PMID 12052877]; DYNLT5 (BioGRID) [PMID 33961781]; ECT2 (BioGRID) [PMID 31586073]; EMB (BioGRID) [PMID 33961781]; EMCN (BioGRID) [PMID 33961781]; ESR1 (IntAct/BioGRID) [PMID 31527615]; ESR2 (BioGRID) [PMID 29509190]; EZR (BioGRID) [PMID 34079125]; GLDC (BioGRID) [PMID 34244482]; GUSBP5 (BioGRID) [PMID 33961781]; HASPIN (IntAct/BioGRID) [PMID 32707033]; HNRNPL (BioGRID) [PMID 28611215]; IFI16 (BioGRID) [PMID 33961781].
PPP1R9A interacts with IL13 (BioGRID) [PMID 33961781]; IQCN (IntAct/BioGRID) [PMID 28514442, 33961781]; JPH3 (BioGRID) [PMID 33961781]; KCNK3 (IntAct) [PMID 36012204]; KCTD17 (IntAct/BioGRID) [PMID 26186194, 28514442, 33961781]; KIF14 (BioGRID) [PMID 31586073]; KIF20A (BioGRID) [PMID 31586073]; KRAS (BioGRID) [PMID 30639242, 34079125]; LAMP1 (BioGRID) [PMID 34079125]; LIMA1 (IntAct/BioGRID) [PMID 26496610]; LMTK3 (IntAct/BioGRID) [PMID 35384245]; LRP8 (IntAct/BioGRID) [PMID 26496610]; LYN (BioGRID) [PMID 34079125]; MAD2L1 (IntAct/BioGRID) [PMID 26496610]; MECOM (BioGRID) [PMID 23858473]; MRPL2 (BioGRID) [PMID 33961781]; MTMR10 (BioGRID) [PMID 33961781]; MYL6 (IntAct/BioGRID) [PMID 28514442]; MYO19 (IntAct/BioGRID) [PMID 26496610]; MYO6 (IntAct/BioGRID) [PMID 28514442, 33961781]; NEXN (IntAct/BioGRID) [PMID 28514442, 33961781]; NFKBIA (IntAct/BioGRID) [PMID 26186194, 28514442, 33961781]; NRAS (BioGRID) [PMID 30639242]; NUAK2 (IntAct/BioGRID) [PMID 32707033]; NXT1 (BioGRID) [PMID 33961781].
PPP1R9A interacts with OCLN (BioGRID) [PMID 34079125]; OTUB2 (BioGRID) [PMID 33961781]; PLAAT4 (BioGRID) [PMID 33961781]; POLR1D (BioGRID) [PMID 35271311]; PPP1CA (IntAct/BioGRID/HPRD) [PMID 12052877, 26186194, 27880917, 28330616, 28514442, 33961781]; PPP1CB (BioGRID) [PMID 15016827]; PPP1CC (IntAct/BioGRID) [PMID 15016827, 24366813, 26186194, 27880917, 28330616, 28514442 and 2 more]; PPP1R2 (HPRD) [PMID 12270929]; PPP1R3A (BioGRID) [PMID 24366813]; PPP1R9B (HPRD) [PMID 10514494]; PRC1 (BioGRID) [PMID 31586073]; PRG2 (IntAct/BioGRID) [PMID 30021884]; PRKAR1B (HPRD) [PMID 12052877]; PTP4A3 (BioGRID) [PMID 33961781]; RAB2A (BioGRID) [PMID 34079125]; RAB35 (BioGRID) [PMID 34079125]; RAC1 (BioGRID) [PMID 31871319]; RAC2 (BioGRID) [PMID 31871319]; RAC3 (BioGRID) [PMID 31871319]; RASSF2 (IntAct/BioGRID) [PMID 26186194, 28514442, 33961781]; RCN1 (IntAct/BioGRID) [PMID 28514442]; RDX (BioGRID) [PMID 34079125]; RGS2 (IntAct) [PMID 17464283]; RHOA (BioGRID) [PMID 31871319]; RHOB (BioGRID) [PMID 31871319, 34079125].
PPP1R9A interacts with RHOC (BioGRID) [PMID 31871319]; RHOD (BioGRID) [PMID 31871319]; RHOF (BioGRID) [PMID 31871319]; RHOG (BioGRID) [PMID 31871319]; RHOJ (BioGRID) [PMID 31871319]; RHOQ (BioGRID) [PMID 31871319]; RND3 (BioGRID) [PMID 31871319]; RPL23 (BioGRID) [PMID 33961781]; RPS6KA1 (BioGRID) [PMID 30726710]; SAA1 (BioGRID) [PMID 33961781]; SCGB2A2 (IntAct/BioGRID) [PMID 28514442]; SLC39A3 (BioGRID) [PMID 33961781]; STAG3L3 (BioGRID) [PMID 33961781]; SYNPO (IntAct/BioGRID) [PMID 26496610]; TBCK (IntAct/BioGRID) [PMID 32707033]; TGOLN2 (HPRD) [PMID 10514494]; TMEM147 (BioGRID) [PMID 33961781]; TOP3B (BioGRID) [PMID 34709727]; TPX2 (BioGRID) [PMID 33961781]; VIRMA (BioGRID) [PMID 29507755]; WDR48 (IntAct/BioGRID) [PMID 19615732]; ZRANB1 (BioGRID) [PMID 35944360].